# FMN biosynthetic process

Organism: Candida albicans SC5314
Source: Gene Ontology annotations
Aspect: biological process
Evidence codes: IBA biological aspect of ancestor

The chemical reactions and pathways resulting in the formation of FMN, the oxidized form of flavin mononucleotide (riboflavin 5'-(dihydrogen phosphate)), which acts as a coenzyme for a number of oxidative enzymes including NADH dehydrogenase.

Genes annotated directly (1):
- CAALFM_CR03740CA (riboflavin kinase): involved in, IBA

Identifier: GO:0009398
Synonyms: FMN anabolism; FMN biosynthesis; FMN formation; FMN synthesis
Parent terms: is a ribonucleoside monophosphate biosynthetic process; is a ribonucleotide biosynthetic process; is a flavin-containing compound biosynthetic process; is a FMN metabolic process
